Organism: Caenorhabditis elegans
Source: Alliance of Genome Resources curated wild-type expression

Genes expressed here (3):
- egl-18 (Putative transcription factor egl-18): (Nematoda Life Stage, in situ reporter) PMID:11532911
- ten-1 (EGF-like domain-containing protein;Teneurin-1;Tox-GHH domain-containing protein): (Nematoda Life Stage, in situ reporter) PMID:15936327
- elt-6 (Transcription factor elt-6): (Nematoda Life Stage, in situ reporter) PMID:11532911

Structure: ABplppapap
embryonic cell
Identifier: WBbt:0006570
Parent terms: is a embryonic cell
